# MYOD1 (myogenic differentiation 1)

Organism: Homo sapiens
Source: ChEA3 tissue library, hematopoietic
Content: genes co-expressed with the factor in samples of this tissue

Co-expressed genes (300):
KRTAP23-1, OR5AC1, RP11-154D9.1, RP1-172I22.1, LRRC30, ACE3P, OR1P1, OR4A19P, RP11-521P1.1, SLC20A1P2, OR5B12, OR10H4, CTD-2151A2.2, RP11-96J15.1, RP11-460B17.1, KRTAP11-1, ANP32BP2, RP11-417J1.3, RP11-228G3.1, LY6D, OR5H3P, OR2E1P, GALNS, OR4A8, CTD-2183H9.7,
RBMY2NP, PRSS3P5, RP11-84O12.3, KRTAP24-1, RP11-19P22.2, SDHCP1, RP5-1055C14.6, RP13-644M16.3, SPINK14, RNF138P2, OR51B8P, AC011999.1, H3-4, RP11-509P12.1, CTD-2007F2.1, CTD-2515C13.1, OR5AZ1P, RP11-541M12.3, RP11-221H10.1, TRIM60P13, RP11-206P5.2, OR10Q1, KRTAP12-1, RP11-573C10.1, SPATA31E1,
HNRNPRP2, XXBAC-B476C20.11, HSPA8P13, CTD-2049O17.1, CTD-2522B17.8, OR51H2P, OR4Q1P, RP5-1115A15.2, POM121L3P, MTND1P35, KRT8P6, PRAMEF5, PHKG1P2, STRA8, CTXN2, ASCL5, HNRNPKP5, RP11-440D17.5, ARHGAP42P3, OR8B4, OR4K5, FAM8A4P, FRG2IP, SPATA3, FRG2JP,
MTND4P21, OR51S1, CCDC141, MTCYBP28, CTD-2309H9.4, SLC29A4P1, SYT14, PCP4L1, ASB15, PNLIPRP3, RARRES2P6, DMRT3, PRAMEF15, MRPS18BP1, RP11-87O11.1, HMGN1P6, AC009091.1, RP11-375A20.1, AC134915.1, RP3-340B19.5, IGHV3-54, MTCYBP7, SYPL2, RP13-147D17.1, VENTXP5,
RP4-562J12.1, AF121897.4, CCT4P1, RP11-335L23.2, RP11-813B8.1, SERTM1, SEMA3E, OR7E83P, OR1E3, KNG1, SLC22A13, RP11-588H23.5, ITM2BP1, CYP11B1, OR4K14, KRT8P23, RP11-690D19.4, OR10AB1P, RP11-712B9.5, CH17-78J1.1, RP11-293F5.8, CRP, PGAM1P1, RP3-419C19.3, FAM151A,
TRAV24, LIPK, HNRNPDLP4, DUX4L35, KCNJ18, CRNN, TBX6, SVEP1, TEX55, RP5-1099C19.2, ABC12-47964100C23.1, IL21, OR9Q2, CIMAP1A, RP11-1137G4.4, LRATD1, RP11-580J4.1, ARPC3, RP11-268G12.2, TRMT6, RBMY2EP, NR1H5P, RP11-747H12.3, AGGF1P9, KRT18P67,
RP11-775L16.1, GML, RP11-96A1.4, AP000438.4, USP24P1, CPSF4L, VN1R71P, LETM1P2, MS4A12, ERVV-2, ERBB4, ZBTB12BP, RP11-359I18.1, RPS7P9, NOC2LP2, OR7A10, ZNF385D, RP11-325K19.6, CKAP4, MTCO2P17, C4BPA, TRIM51CP, RP11-386I14.2, APBA1, RP11-366L18.1,
FTLP1, FOXP1, MAP3K19, HNRNPA1P45, AC139712.2, RP11-408E5.4, RP11-15B24.3, AC073333.1, RPL23AP22, FGA, UBLCP1, RP1-142F18.2, GCK, RP11-424E7.3, OR51D1, DEFB127, PLSCR5, GRAMD4P8, RP11-606M12.1, OR8K5, RP1-298M8.1, RP11-570L14.1, IP6K3, AC013268.4, RP11-803A13.1,
AC007064.29, NPAP1P7, PTPRK, VN1R5, RP3-403A15.1, RP11-351I21.6, HCG22, SMPD4P2, FBXO31, RIT2, RP11-432M8.16, RP11-1166P10.7, RP1-85D24.2, RP1-85D24.3, RP1-8B22.2, B3GALNT2, PRR35, TRIM51FP, GAD2, CASR, GAPDHP27, PANX3, ZFAT, ABCA9, GFAP,
MTND5P29, SNRPCP8, SLC25A36P1, HNF4GP1, CEP57L1, RUNDC1, AC005255.5, RP11-104H15.12, MYL6P3, STK17A, RP11-681L4.2, OR52L2P, ZNF286B, CLYBL, LSM3P5, AGGF1P4, OR5V1, ZFRP1, RP1-85D24.1, RP11-241F15.5, LRFN1, RP11-109E12.4, HMGN2, RPL35AP26, ATP6V1G1P6,
PCDHA2, TMEM232, MRGPRX2, POU5F1P7, IRAK2, ARHGAP40, KCNB2, RP5-1173I20.1, RGPD3, STOML1, GAPDHP55, BRD7P5, TIMM17BP1, RP11-486M3.2, AC092580.1, IDNK, RP11-1281K21.9, FGG, TAF1C, RP11-136I13.1, AC073072.1, EFCAB9, ST6GALNAC3, RP11-56H16.1, BRI3,
HYAL4, FAM166AP2, AC007389.2, CLEC19A, TCF3P1, MBD3L4, NHSL1, SP3P, RP11-259G18.2, RAD54L, RP5-965K10.3, RP11-235E17.2, TRIM53BP, FGF19, PRSS50, SCN3A, EXOSC2, TRGJP2, RP11-339B21.8, AFM, SYT6, ZFP64P1, SLC6A16, TRMU, GLRA3
